Disease: Prostate Cancer, Hereditary, X-Linked 3
Species: Homo sapiens
Database: Rat Genome Database disease ontology annotations
Identifier: DOID:9007926
Synonyms: HPCX3
Parent terms: is a X-linked monogenic disease; is a Familial Prostate Cancer
Evidence codes: IAGP association of genotype and phenotype

Genes annotated directly (1):
- AR (androgen receptor): IAGP from OMIM; IAGP from ClinVar PMID:17970778
